GO term: cell proliferation involved in endocardial cushion morphogenesis
Species: Homo sapiens
Database: Gene Ontology annotations
Description: Any cell proliferation that is involved in endocardial cushion morphogenesis.
Identifier: GO:1905315
Parent terms: is a cell proliferation involved in heart morphogenesis; part of endocardial cushion morphogenesis
Aspect: biological process
Evidence codes: ISS sequence or structural similarity

Shown not to apply (1):
- TGFBR2 (transforming growth factor beta receptor 2): involved in, ISS
